Organism: Homo sapiens
Source: Probes & Drugs

Targets (6):
- AXL (AXL receptor tyrosine kinase): biochemical pActivity 5.7
- PIK3CA (phosphatidylinositol-4,5-bisphosphate 3-kinase catalytic subunit alpha): inhibitor; biochemical pActivity 6.3
- PIK3CB (phosphatidylinositol-4,5-bisphosphate 3-kinase catalytic subunit beta): inhibitor; biochemical pActivity 6.3
- PIK3CD (phosphatidylinositol-4,5-bisphosphate 3-kinase catalytic subunit delta): inhibitor; biochemical pActivity 7.3
- PIK3CG (phosphatidylinositol-4,5-bisphosphate 3-kinase catalytic subunit gamma): inhibitor; biochemical pActivity 6.3
- PIK3R1 (phosphoinositide-3-kinase regulatory subunit 1): cellular pActivity 5.43

Compound: dezapelisib
